microRNA set: ZBTB48
Species: Homo sapiens
Database: miEAA, miRTarBase mature

microRNAs (1):
hsa-miR-92b-3p
